GO term: endoplasmic reticulum membrane fusion
Species: Xenopus laevis
Database: Gene Ontology annotations
Description: The joining of 2 or more lipid bilayer membranes that surround the endoplasmic reticulum.
Identifier: GO:0016320
Synonyms: ER membrane fusion
Parent terms: is a endoplasmic reticulum organization; is a endoplasmic reticulum membrane organization; is a organelle membrane fusion
Aspect: biological process
Evidence codes: ISS sequence or structural similarity

Genes annotated directly (1):
- atl2.L (atlastin GTPase 2 L homeolog): acts upstream of or within, ISS (part of endoplasmic reticulum tubular network membrane organization)
